Phenotype: Deep philtrum
Species: Homo sapiens
Database: Human Phenotype Ontology gene annotations
Description: Accentuated, prominent philtral ridges giving rise to an exaggerated groove in the midline between the nasal base and upper vermillion border.
Identifier: HP:0002002
Synonyms: Increased depth of philtrum; Philtrum, deep; Prominent philtrum; Pronounced philtrum
Parent terms: is a Abnormality of the philtrum

Genes with this phenotype in their diseases (89):
- ARID2 (AT-rich interaction domain 2): Coffin-Siris syndrome 6 (OMIM:617808, 3/3)
- ARNT2 (aryl hydrocarbon receptor nuclear translocator 2): Webb-Dattani syndrome (OMIM:615926, 6/6)
- ATP6V1B2 (ATPase H+ transporting V1 subunit B2): Zimmermann-Laband syndrome 2 (OMIM:616455, 1/2)
- AUTS2 (activator of transcription and developmental regulator AUTS2): autism spectrum disorder due to AUTS2 deficiency (OMIM:615834, 1/1)
- BRAF (B-Raf proto-oncogene, serine/threonine kinase): cardiofaciocutaneous syndrome 1 (OMIM:115150, 1/2)
- CBL (Cbl proto-oncogene): CBL-related disorder (OMIM:613563, 2/3)
- CDKL5 (cyclin dependent kinase like 5): CDKL5-deficiency disorder (ORPHA:505652, frequent)
- CHSY1 (chondroitin sulfate synthase 1): temtamy preaxial brachydactyly syndrome (OMIM:605282)
- COG8 (component of oligomeric golgi complex 8): COG8-congenital disorder of glycosylation (OMIM:611182, 1/4)
- CREBBP (CREB binding lysine acetyltransferase): Menke-Hennekam syndrome 1 (OMIM:618332, 6/24)
- DLK1 (delta like non-canonical Notch ligand 1): Kagami-Ogata syndrome due to paternal uniparental disomy of chromosome 14 (ORPHA:96334, frequent)
- DNMT3A (DNA methyltransferase 3 alpha): Tatton-Brown-Rahman overgrowth syndrome (OMIM:615879, 1/1); Tatton-Brown-Rahman syndrome (ORPHA:404443, very rare)
- DOT1L (DOT1 like histone lysine methyltransferase): Nil-Deshwar neurodevelopmental syndrome (OMIM:621265, 1/9)
- DPM2 (dolichyl-phosphate mannosyltransferase subunit 2, regulatory): Congenital muscular dystrophy with intellectual disability and severe epilepsy (ORPHA:329178, occasional)
- DPYD (dihydropyrimidine dehydrogenase): Dihydropyrimidine dehydrogenase deficiency (ORPHA:1675, occasional)
- EBF3 (EBF transcription factor 3): hypotonia, ataxia, and delayed development syndrome (OMIM:617330, 5/9)
- EFTUD2 (elongation factor Tu GTP binding domain containing 2): mandibulofacial dysostosis-microcephaly syndrome (OMIM:610536)
- EP300 (EP300 lysine acetyltransferase): Menke-Hennekam Syndrome 2 (OMIM:618333, 1/2)
- EXT1 (exostosin glycosyltransferase 1): Trichorhinophalangeal syndrome type 2 (ORPHA:502, very frequent)
- EZH2 (enhancer of zeste 2 polycomb repressive complex 2 subunit): Weaver syndrome (ORPHA:3447, frequent)
- FBN1 (fibrillin 1): Acromicric dysplasia (OMIM:102370)
- FLNA (filamin A): Melnick-Needles syndrome (OMIM:309350, 1/1)
- GNB2 (G protein subunit beta 2): neurodevelopmental disorder with hypotonia and dysmorphic facies (OMIM:619503, 1/12)
- GON4L (gon-4 like): Li-Takada-Miyake syndrome (OMIM:621212, 1/3)
- H3-3A (H3.3 histone A): Bryant-Li-Bhoj neurodevelopmental syndrome 1 (OMIM:619720, 2/33)
- H4C5 (H4 clustered histone 5): Tessadori-Van Haaften neurodevelopmental syndrome 3 (OMIM:619950, 1/17)
- H4C9 (H4 clustered histone 9): Tessadori-Van Haaften neurodevelopmental syndrome 4 (OMIM:619951, 1/3)
- HRAS (HRas proto-oncogene, GTPase): large congenital melanocytic nevus (OMIM:137550)
- HS2ST1 (heparan sulfate 2-O-sulfotransferase 1): neurofacioskeletal syndrome with or without renal agenesis (OMIM:619194, 2/4)
- HSPG2 (heparan sulfate proteoglycan 2): Schwartz-Jampel syndrome type 1 (OMIM:255800, 1/3)
- IL6ST (interleukin 6 cytokine family signal transducer): immunodeficiency 94 with autoinflammation and dysmorphic facies (OMIM:619750, 1/1)
- INTS1 (integrator complex subunit 1): neurodevelopmental disorder with cataracts, poor growth, and dysmorphic facies (OMIM:618571, 2/5)
- ITPR1 (inositol 1,4,5-trisphosphate receptor type 1): spinocerebellar ataxia type 29 (OMIM:117360, 2/2)
- JARID2 (jumonji and AT-rich interaction domain containing 2): developmental delay with variable intellectual disability and dysmorphic facies (OMIM:620098, 1/16)
- KCNK4 (potassium two pore domain channel subfamily K member 4): facial dysmorphism, hypertrichosis, epilepsy, intellectual/developmental delay, and gingival overgrowth syndrome (OMIM:618381, 2/3)
- KDM2B (lysine demethylase 2B): neurodevelopmental disorder with congenital cardiac defects and variable renal and ocular abnormalities (OMIM:621474, 1/8)
- KICS2 (KICSTOR subunit 2): autosomal recessive intellectual developmental disorder 83 (OMIM:621100, 4/6)
- KIF11 (kinesin family member 11): microcephaly with or without chorioretinopathy, lymphedema, or impaired intellectual development (OMIM:152950)
- KRAS (KRas proto-oncogene, GTPase): cardiofaciocutaneous syndrome 1 (OMIM:115150, 1/2)
- LRRC7 (leucine rich repeat containing 7): autosomal dominant intellectual developmental disorder 77 (OMIM:621415, 1/17)
- MAP2K1 (mitogen-activated protein kinase kinase 1): cardiofaciocutaneous syndrome 1 (OMIM:115150, 1/2)
- MAP2K2 (mitogen-activated protein kinase kinase 2): cardiofaciocutaneous syndrome 1 (OMIM:115150, 1/2)
- MAP3K7 (mitogen-activated protein kinase kinase kinase 7): frontometaphyseal dysplasia 2 (OMIM:617137)
- MARK2 (microtubule affinity regulating kinase 2): autosomal dominant intellectual developmental disorder 76 (OMIM:621285, 1/10)
- MED12 (mediator complex subunit 12): intellectual developmental disorder, X-linked, syndromic, Lujan-Fryns type (OMIM:309520)
- MEG3 (maternally expressed 3): Kagami-Ogata syndrome due to paternal uniparental disomy of chromosome 14 (ORPHA:96334, frequent)
- MGP (matrix Gla protein): Keutel syndrome (OMIM:245150)
- MYH8 (myosin heavy chain 8): trismus-pseudocamptodactyly syndrome (OMIM:158300, occasional)
- NAA10 (N-alpha-acetyltransferase 10, NatA catalytic subunit): Ogden syndrome (OMIM:300855)
- NAA20 (N-alpha-acetyltransferase 20, NatB catalytic subunit): intellectual developmental disorder, autosomal recessive 73 (OMIM:619717, 1/5)
- NBN (nibrin): Nijmegen breakage syndrome (OMIM:251260, 2/11); Nijmegen breakage syndrome (ORPHA:647, very frequent)
- NOVA2 (NOVA alternative splicing regulator 2): neurodevelopmental disorder with or without autistic features and/or structural brain abnormalities (OMIM:618859, 1/6)
- NRAS (NRAS proto-oncogene, GTPase): large congenital melanocytic nevus (OMIM:137550)
- NRCAM (neuronal cell adhesion molecule): neurodevelopmental disorder with neuromuscular and skeletal abnormalities (OMIM:619833, 1/8)
- NSD1 (nuclear receptor binding SET domain protein 1): Weaver syndrome (ORPHA:3447, frequent)
- OCRL (OCRL inositol polyphosphate-5-phosphatase): Oculocerebrorenal syndrome of Lowe (ORPHA:534, occasional)
- OFD1 (OFD1 centriole and centriolar satellite protein): Joubert syndrome 10 (OMIM:300804)
- PAM16 (presequence translocase associated motor 16): autosomal recessive spondylometaphyseal dysplasia, Megarbane type (OMIM:613320)
- PBX1 (PBX homeobox 1): congenital anomalies of kidney and urinary tract syndrome with or without hearing loss, abnormal ears, or developmental delay (OMIM:617641)
- PGBD5 (piggyBac transposable element derived 5): neurodevelopmental disorder with seizures, hypotonia, and variable spasticity (OMIM:621482, 7/10)
- PIGS (phosphatidylinositol glycan anchor biosynthesis class S): glycosylphosphatidylinositol biosynthesis defect 18 (OMIM:618143, 2/4)
- PIGT (phosphatidylinositol glycan anchor biosynthesis class T): multiple congenital anomalies-hypotonia-seizures syndrome 3 (OMIM:615398)
- PPP1CB (protein phosphatase 1 catalytic subunit beta): Noonan syndrome-like disorder with loose anagen hair (ORPHA:2701, frequent); Noonan syndrome-like disorder with loose anagen hair 2 (OMIM:617506, 1/1)
- PRKACB (protein kinase cAMP-activated catalytic subunit beta): cardioacrofacial dysplasia 2 (OMIM:619143, 1/4)
- PURA (purine rich element binding protein A): Severe neonatal hypotonia-seizures-encephalopathy syndrome due to 5q31.3 microdeletion (ORPHA:314655, frequent)
- RAD21 (RAD21 cohesin complex component): Trichorhinophalangeal syndrome type 2 (ORPHA:502, very frequent)
- RNU2-2 (RNA, U2 small nuclear 2): developmental and epileptic encephalopathy 119 (OMIM:621304, 1/1)
- RNU4-2 (RNA, U4 small nuclear 2): neurodevelopmental disorder with hypotonia, brain anomalies, distinctive facies, and absent language (OMIM:620851, 1/50)
- RTL1 (retrotransposon Gag like 1): Kagami-Ogata syndrome due to paternal uniparental disomy of chromosome 14 (ORPHA:96334, frequent)
- RYR1 (ryanodine receptor 1): King Denborough syndrome (OMIM:619542, 1/1)
- SHOC2 (SHOC2 leucine rich repeat scaffold protein): Noonan syndrome-like disorder with loose anagen hair (ORPHA:2701, frequent)
- SLC35C1 (solute carrier family 35 member C1): Leukocyte adhesion deficiency type II (ORPHA:99843, occasional)
- SLC6A1 (solute carrier family 6 member 1): Proximal 3p25.3 microdeletion syndrome (ORPHA:435638, frequent)
- SLC6A11 (solute carrier family 6 member 11): Proximal 3p25.3 microdeletion syndrome (ORPHA:435638, frequent)
- SMOC1 (SPARC related modular calcium binding 1): microphthalmia with limb anomalies (OMIM:206920)
- SMPD4 (sphingomyelin phosphodiesterase 4): neurodevelopmental disorder with microcephaly, arthrogryposis, and structural brain anomalies (OMIM:618622, 1/21)
- SNX14 (sorting nexin 14): Intellectual disability-coarse face-macrocephaly-cerebellar hypotrophy syndrome (ORPHA:397709, occasional)
- SPIN4 (spindlin family member 4): Lui-Jee-Baron syndrome (OMIM:301114, 1/1)
- SUZ12 (SUZ12 polycomb repressive complex 2 subunit): Weaver syndrome (ORPHA:3447, frequent)
- TAF4 (TATA-box binding protein associated factor 4): intellectual developmental disorder, autosomal dominant 73 (OMIM:620450, 3/3)
- TALDO1 (transaldolase 1): transaldolase deficiency (OMIM:606003)
- TCF4 (transcription factor 4): Pitt-Hopkins syndrome (OMIM:610954, 4/4)
- TFAP2A (transcription factor AP-2 alpha): Branchio-oculo-facial syndrome (ORPHA:1297, very frequent)
- TOE1 (target of EGR1, exonuclease): pontocerebellar hypoplasia type 7 (OMIM:614969, 1/13)
- TRPS1 (transcriptional repressor GATA binding 1): Trichorhinophalangeal syndrome type 2 (ORPHA:502, very frequent); trichorhinophalangeal syndrome type I (OMIM:190350)
- UBE2A (ubiquitin conjugating enzyme E2 A): X-linked intellectual disability, Nascimento type (ORPHA:163956, occasional)
- WDR83OS (WD repeat domain 83 opposite strand): neurodevelopmental disorder with variable familial hypercholanemia (OMIM:621016, 9/12)
- ZIC2 (Zic family zinc finger 2): holoprosencephaly 5 (OMIM:609637, 14/30)
- ZNF148 (zinc finger protein 148): global developmental delay, absent or hypoplastic corpus callosum, and dysmorphic facies (OMIM:617260, 1/4)
